spindle microtubule
Xenopus tropicalis, Gene Ontology annotations

Any microtubule that is part of a mitotic or meiotic spindle; anchored at one spindle pole.

Identifier: GO:0005876
Parent terms: is a microtubule; part of spindle
Child terms with annotated genes: astral microtubule (1); polar microtubule (2); kinetochore microtubule (1); mitotic spindle microtubule (2)
Aspect: cellular component
Evidence codes: IBA biological aspect of ancestor; IEA electronic annotation; ISS sequence or structural similarity

Genes annotated directly (3):
- ska3 (spindle and kinetochore associated complex subunit 3): located in, ISS
- kif11 (kinesin family member 11): located in, ISS; IEA | is active in, IBA
- ska2 (spindle and kinetochore associated complex subunit 2): located in, IEA | is active in, IBA

Genes annotated directly: is active in, IBA (11):
- kif3b (kinesin family member 3B)
- kif20b (kinesin family member 20B)
- clasp1 (cytoplasmic linker associated protein 1)
- ccdc57 (coiled-coil domain containing 57)
- aurkb (aurora kinase B)
- rmdn2 (regulator of microtubule dynamics 2)
- numa1 (nuclear mitotic apparatus protein 1)
- rmdn3 (regulator of microtubule dynamics 3)
- ttl (tubulin tyrosine ligase)
- rmdn1 (regulator of microtubule dynamics 1)
- aurka (aurora kinase A)

Further genes annotated to more specific terms (6):
haus6, haus2, map9, kntc1, klhl22, cul3
